# OLIG1 (oligodendrocyte transcription factor 1)

Organism: Homo sapiens
Source: ChEA3 tissue library, hematopoietic
Content: genes co-expressed with the factor in samples of this tissue

Co-expressed genes (300):
SPI1, GNAI2, PLXNB2, COTL1, TCIRG1, ARAP1, STAB1, ZYX, CSF1R, EFHD2, ARRB2, GMIP, EHBP1L1, EMILIN2, NBEAL2, CARD9, OSBPL5, PLCB2, ZBTB7B, RNF166, SH3BP2, MYO1G, MYO1F, SH3BP1, LRRC25,
CFD, SUN2, CYBA, APOBR, ARHGEF1, PITPNM1, HCK, UNC93B1, ITGB2, MAN2B1, PSAP, RARA, GPR20, CORO1A, LILRA1, TNFRSF1B, VASP, FCGR2C, CLCN7, RNASET2, LRCH4, DGKZ, VSIR, C10orf105, KNDC1,
CFP, RXRA, IMPDH1, CTSZ, PRAM1, WAS, MS4A14, LYPD2, SERPINA1, RIN3, ATP6AP1, PPP1R9B, GRK2, OS9, CROCC2, CSK, FLNA, ADGRE5, NFAM1, PNPLA6, GPBAR1, FMNL1, ATG16L2, ZMYND15, SLC75A1,
FCGR3A, RP3-431A14.4, PRKCD, ADCY7, LILRB2, CEBPA, RP5-966M1.6, KIFC2, RGS19, INPPL1, RASAL3, AC079325.6, NPEPL1, FGR, MARK2, TSC22D4, RAB5C, GAA, RP11-603B24.6, OGFR, GRN, TMEM102, HDAC10, PREX1, CST3,
PNPLA2, PRKACA, TGOLN2, KCNAB2, SELPLG, ITGAL, RP11-120K18.3, HK3, ACAP3, SIRPB2, STAT6, P4HB, PBX2, MGAT1, ZNF710, NRROS, DAGLA, RAB32, CTSA, FGFRL1, CCNA1, PIEZO1, STK10, FES, LENG8,
CASP5, RAB40C, SLC38A10, LYNX1, STAC3, DOCK2, ARHGAP4, ANAPC2, ARHGAP45, PLEKHO2, AKT1, PPP1R12C, FAM110A, LAMP1, CLEC4F, PKN1, SIRPA, ZNF703, TLR2, FURIN, CORO1B, TBC1D9B, CSNK1G2, CTSS, TMEM259,
SBNO2, ELF4, ABHD17A, HLA-C, CYP4F22, PFN1, THEMIS2, PTPN6, MFSD1, AC006946.12, TYMP, HLA-B, LGALS12, LTB4R2, S100A4, DOK2, FGL2, MPO, LIMD2, TPP1, MAP3K11, GNB2, MYH9, CCDC88B, GRK6,
CHPF2, NAPRT, CD101, MSN, ARRDC1, ACADVL, ESRRA, SDF4, ARHGAP27, ARHGAP30, RPS6KA4, ITM2B, FLII, PPP6R1, TMSB4X, LMF2, CEBPB, AC093162.5, CFL1, RELT, RGS14, AIFM3, ARPC1B, NCF2, JUNB,
RNF130, NDOR1, KCNQ1, HSPA7, WDR81, TYK2, SH2B2, ZNF316, SRRM2, SLC36A1, RASGRP2, MS4A7, IL17RA, MPEG1, CSTA, NACC2, RAP1GAP2, STIMATE-MUSTN1, LCP1, ZNF185, RALY, APLP2, CHMP4B, TLN1, NADK,
DNM2, EMP3, RNASE2, SRGN, CLASRP, HGF, PARVG, PLXND1, TELO2, DCAF15, RAB35, ATXN7L3, PDIA3, CYTH4, ARL8A, PARP10, PTPRJ, MYO15B, FERMT3, TRBV8-2, LILRB1, SSH3, ARHGDIA, CLEC12A, WDR1,
ABR, GIMAP1-GIMAP5, PTK2B, MBOAT7, VIM, RP11-488L18.4, KIAA0930, DLG4, RNPEPL1, LASP1, SECTM1, KLF13, CDH23, FCGR1BP, TEPSIN, AHNAK, ARHGEF10L, SLC49A3, TLR4, LSM14B, FCN1, CAPN1, CTSD, PRMT2IP, APH1A,
TMEM63C, NCKAP1L, DNAJC5, DENND3, DUSP8P1, FOSL2, CLEC11A, CAMTA2, NCOR2, IL10RA, IRAK3, CITED2, GPX1, RAB44, HCG4P5, OSCAR, FGD2, WASH5P, C11orf21, P2RY4, TGFB1, ADAM8, SSBP4, TRAPPC14, PECAM1
